Disease: bone marrow failure syndrome 6
Species: Homo sapiens
Database: GenCC gene-disease validity submissions
Identifier: MONDO:0030015

Genes (1):
- MDM4 (MDM4 regulator of p53): moderate (autosomal dominant, ClinGen) PMID:16492744 PMID:17105817; limited (autosomal dominant, Labcorp Genetics (formerly Invitae)) PMID:22180099 PMID:25996639
